GLAUCOMA (PRIMARY OPEN-ANGLE)
Homo sapiens, Enrichr library GWAS Catalog 2025

Set type: genes mapped to variants associated with a trait
Resource: https://www.ebi.ac.uk/gwas

Genes (136):
- AFAP1 (actin filament associated protein 1)
- ANTXR1 (ANTXR cell adhesion molecule 1)
- FOXC1 (forkhead box C1)
- PITX2 (paired like homeodomain 2)
- CTTNBP2 (cortactin binding protein 2)
- DGKD (diacylglycerol kinase delta)
- LPP (LIM domain containing preferred translocation partner in lipoma)
- CYP26A1 (cytochrome P450 family 26 subfamily A member 1)
- LTBP2 (latent transforming growth factor beta binding protein 2)
- SLC6A15 (solute carrier family 6 member 15)
- ARHGEF12 (Rho guanine nucleotide exchange factor 12)
- SMG6 (SMG6 nonsense mediated mRNA decay factor)
- GABPA (GA binding protein transcription factor subunit alpha)
- CDKN2B (cyclin dependent kinase inhibitor 2B)
- BICC1 (BicC family RNA binding protein 1)
- LOXL1 (lysyl oxidase like 1)
- PDE7B (phosphodiesterase 7B)
- EXOC2 (exocyst complex component 2)
- LMO4 (LIM domain only 4)
- GPR88 (G protein-coupled receptor 88)
- DNAH6 (dynein axonemal heavy chain 6)
- NCKAP5 (NCK associated protein 5)
- TLCD5 (TLC domain containing 5)
- RPE65 (retinoid isomerohydrolase RPE65)
- MPP7 (MAGUK p55 scaffold protein 7)
- CDKN1A (cyclin dependent kinase inhibitor 1A)
- IKZF2 (IKAROS family zinc finger 2)
- TFAP2B (transcription factor AP-2 beta)
- ME3 (malic enzyme 3)
- TMEM181 (transmembrane protein 181)
- NUDT7 (nudix hydrolase 7)
- TMTC2 (transmembrane O-mannosyltransferase targeting cadherins 2)
- PKHD1 (PKHD1 ciliary IPT domain containing fibrocystin/polyductin)
- SEMA3C (semaphorin 3C)
- MECOM (MDS1 and EVI1 complex locus)
- RORA (RAR related orphan receptor A)
- PNPT1 (polyribonucleotide nucleotidyltransferase 1)
- CDH11 (cadherin 11)
- TBCCD1 (TBCC domain containing 1)
- FAM120B (family with sequence similarity 120 member B)
- CAV2 (caveolin 2)
- EFHC2 (EF-hand domain containing 2)
- ZNRD2 (zinc ribbon domain containing 2)
- MYOC (myocilin)
- TGFBR3 (transforming growth factor beta receptor 3)
- APP (amyloid beta precursor protein)
- ABCA1 (ATP binding cassette subfamily A member 1)
- ADAMTS8 (ADAM metallopeptidase with thrombospondin type 1 motif 8)
- RERE (arginine-glutamic acid dipeptide repeats)
- SRSF3 (serine and arginine rich splicing factor 3)
- NDP (norrin cystine knot growth factor NDP)
- MOV10 (Mov10 RNA helicase)
- ALCAM (activated leukocyte cell adhesion molecule)
- BNIP1 (BCL2 interacting protein 1)
- LMO7 (LIM domain 7)
- FMNL2 (formin like 2)
- CDC7 (cell division cycle 7)
- MADD (MAP kinase activating death domain)
- SIX6 (SIX homeobox 6)
- MAPT (microtubule associated protein tau)
- THSD7A (thrombospondin type 1 domain containing 7A)
- GTF2E2 (general transcription factor IIE subunit 2)
- LRRC27 (leucine rich repeat containing 27)
- EFEMP1 (EGF-like fibulin extracellular matrix protein 1)
- GLIS1 (GLIS family zinc finger 1)
- TXNRD2 (thioredoxin reductase 2)
- CALD1 (caldesmon 1)
- RAPSN (receptor associated protein of the synapse)
- GPM6B (glycoprotein M6B)
- LMX1B (LIM homeobox transcription factor 1 beta)
- CHRDL1 (chordin like 1)
- CYP26C1 (cytochrome P450 family 26 subfamily C member 1)
- FBXO32 (F-box protein 32)
- ANKH (ANKH inorganic pyrophosphate transport regulator)
- SMAD6 (SMAD family member 6)
- EFCAB13 (EF-hand calcium binding domain 13)
- PRKAG2 (protein kinase AMP-activated non-catalytic subunit gamma 2)
- AREL1 (apoptosis resistant E3 ubiquitin protein ligase 1)
- CRYGS (crystallin gamma S)
- GAS7 (growth arrest specific 7)
- ZNF280D (zinc finger protein 280D)
- TSC22D2 (TSC22 domain family member 2)
- SVEP1 (sushi, von Willebrand factor type A, EGF and pentraxin domain containing 1)
- TRAPPC3 (trafficking protein particle complex subunit 3)
- ATXN2 (ataxin 2)
- EXOC6 (exocyst complex component 6)
- NPEPPS (aminopeptidase puromycin sensitive)
- MYOF (myoferlin)
- AGBL2 (AGBL carboxypeptidase 2)
- TRIOBP (TRIO and F-actin binding protein)
- SPRED2 (sprouty related EVH1 domain containing 2)
- IQGAP1 (IQ motif containing GTPase activating protein 1)
- RSPO1 (R-spondin 1)
- LHPP (phospholysine phosphohistidine inorganic pyrophosphate phosphatase)
- ABO (ABO, alpha 1-3-N-acetylgalactosaminyltransferase and alpha 1-3-galactosyltransferase)
- COL11A1 (collagen type XI alpha 1 chain)
- ARHGEF3 (Rho guanine nucleotide exchange factor 3)
- VPS13C (vacuolar protein sorting 13 homolog C)
- DDR2 (discoidin domain receptor tyrosine kinase 2)
- GMDS (GDP-mannose 4,6-dehydratase)
- HLA-G (major histocompatibility complex, class I, G)
- PSMG1 (proteasome assembly chaperone 1)
- SCFD2 (sec1 family domain containing 2)
- APBB2 (amyloid beta precursor protein binding family B member 2)
- PLEKHA7 (pleckstrin homology domain containing A7)
- CADM2 (cell adhesion molecule 2)
- SEPTIN7 (septin 7)
- RARB (retinoic acid receptor beta)
- MEIS1 (Meis homeobox 1)
- POU6F2 (POU class 6 homeobox 2)
- EYA2 (EYA transcriptional coactivator and phosphatase 2)
- DGKG (diacylglycerol kinase gamma)
- CRIPTO3 (cripto, EGF-CFC family member 3)
- KLF5 (KLF transcription factor 5)
- ADAMTS18 (ADAM metallopeptidase with thrombospondin type 1 motif 18)
- CCDC91 (coiled-coil domain containing 91)
- FAM13A (family with sequence similarity 13 member A)
- ETS1 (ETS proto-oncogene 1, transcription factor)
- LRP12 (LDL receptor related protein 12)
- CELF2 (CUGBP Elav-like family member 2)
- SALL1 (spalt like transcription factor 1)
- ANGPT1 (angiopoietin 1)
- TMCO1 (transmembrane and coiled-coil domains 1)
- ZFPM2 (zinc finger protein, FOG family member 2)
- CACNA2D1 (calcium voltage-gated channel auxiliary subunit alpha2delta 1)
- FOXF2 (forkhead box F2)
- CHEK2 (checkpoint kinase 2)
- FNDC3B (fibronectin type III domain containing 3B)
- PLCE1 (phospholipase C epsilon 1)
- TCF12 (transcription factor 12)
- SIX1 (SIX homeobox 1)
- PTHLH (parathyroid hormone like hormone)
- LSM8 (LSM8 homolog, U6 small nuclear RNA associated)
- ACOXL (acyl-CoA oxidase like)
- ITIH1 (inter-alpha-trypsin inhibitor heavy chain 1)
- CAV1 (caveolin 1)
